microRNA set: Glrx5
Species: Mus musculus
Database: miEAA, miRTarBase mature

microRNAs (1):
- mmu-miR-301b-3p
